Organism: Mus musculus
Source: Enrichr library CellMarker 2024
Set type: marker genes of a cell type
Resource: http://bio-bigdata.hrbmu.edu.cn/CellMarker/

Genes (10):
- Sox2 (SRY (sex determining region Y)-box 2)
- Stat3 (signal transducer and activator of transcription 3)
- Bmp4 (bone morphogenetic protein 4)
- Lif (leukemia inhibitory factor)
- Lifr (LIF receptor alpha)
- Pou5f1 (POU domain, class 5, transcription factor 1)
- Tert (telomerase reverse transcriptase)
- Fgf4 (fibroblast growth factor 4)
- Zfp42 (zinc finger protein 42)
- Nanog (Nanog homeobox)

Gene set: Embryonic Stem Cell Blood Mouse
